Organism: Macaca mulatta
Source: Gene Ontology annotations
Aspect: biological process
Evidence codes: IBA biological aspect of ancestor; IEA electronic annotation

Genes annotated directly (3):
- THBS4 (thrombospondin 4): involved in, IEA
- ROCK1 (Rho associated coiled-coil containing protein kinase 1): involved in, IEA
- MEGF10 (multiple EGF like domains 10): involved in, IEA; IBA

Further genes annotated to more specific terms (3):
AKIRIN1, ANXA1, MSTN

GO term: myoblast migration
The orderly movement of a myoblast from one site to another, often during the development of a multicellular organism. A myoblast is a cell type that, by fusion with other myoblasts, gives rise to the myotubes that eventually develop into skeletal muscle fibers.
Identifier: GO:0051451
Parent terms: is a muscle cell migration
Child terms with annotated genes: myoblast migration involved in skeletal muscle regeneration (3)
